microRNA set: Gm20172
Species: Mus musculus
Database: miEAA, miRTarBase mature

microRNAs (5):
- mmu-miR-1894-5p
- mmu-miR-204-5p
- mmu-miR-211-5p
- mmu-miR-343
- mmu-miR-692
